# exocytic vesicle (GO:0070382)

Organism: Mus musculus
Source: miEAA, GO Annotations indirect mature

microRNAs (61):
mmu-miR-1191a, mmu-miR-133a-3p, mmu-miR-136-5p, mmu-miR-15a-5p, mmu-miR-181a-5p, mmu-miR-18a-5p, mmu-miR-19b-3p, mmu-miR-1a-3p, mmu-miR-1b-5p, mmu-miR-223-3p, mmu-miR-291a-5p, mmu-miR-291b-5p, mmu-miR-297b-3p, mmu-miR-29a-3p, mmu-miR-29b-3p, mmu-miR-301b-3p, mmu-miR-3065-5p, mmu-miR-3087-3p, mmu-miR-3090-5p, mmu-miR-3110-5p, mmu-miR-324-3p, mmu-miR-329-3p, mmu-miR-340-5p, mmu-miR-346-3p, mmu-miR-3470b,
mmu-miR-34b-5p, mmu-miR-362-3p, mmu-miR-362-5p, mmu-miR-425-5p, mmu-miR-448-3p, mmu-miR-466a-3p, mmu-miR-466b-3p, mmu-miR-466c-3p, mmu-miR-466d-3p, mmu-miR-466d-5p, mmu-miR-466e-3p, mmu-miR-466f-3p, mmu-miR-466h-5p, mmu-miR-466i-3p, mmu-miR-466i-5p, mmu-miR-466j, mmu-miR-466k, mmu-miR-466l-5p, mmu-miR-466m-3p, mmu-miR-466m-5p, mmu-miR-466n-3p, mmu-miR-466n-5p, mmu-miR-466o-3p, mmu-miR-466p-3p, mmu-miR-466q,
mmu-miR-467g, mmu-miR-494-3p, mmu-miR-511-3p, mmu-miR-5125, mmu-miR-669f-3p, mmu-miR-669i, mmu-miR-669j, mmu-miR-669m-3p, mmu-miR-669m-5p, mmu-miR-758-3p, mmu-miR-804
